NONMMUG004078
Mus musculus, miEAA, NPInter mature

microRNAs (4):
- mmu-miR-1298-5p
- mmu-miR-141-3p
- mmu-miR-200a-3p
- mmu-miR-136-5p
